microRNA set: protein K29-linked deubiquitination
Species: Homo sapiens
Database: miEAA, miRPathDB GO Biological process mature

microRNAs (1):
hsa-miR-21-5p
